GO term: phenylalanine-tRNA ligase complex
Species: Saccharomyces cerevisiae S288C
Database: Gene Ontology annotations
Description: An enzyme complex that catalyzes the ligation of phenylalanine to tRNA(Phe), forming L-phenylalanyl-tRNA(Phe).
Identifier: GO:0009328
Parent terms: is a catalytic complex; part of cytoplasm
Aspect: cellular component
Evidence codes: IBA biological aspect of ancestor; IDA direct assay

Genes annotated directly (2):
- FRS1 (phenylalanine--tRNA ligase subunit beta): part of, IDA PMID:1924298; IDA PMID:3049607; IBA
- FRS2 (phenylalanine--tRNA ligase subunit alpha): part of, IDA PMID:1924298; IDA PMID:3049607; IBA
